HuBMAP ASCT+B Augmented with RNA-seq Coexpression
Organism: Homo sapiens
Source: Harmonizome
Anatomical structure and cell type biomarker annotations from the HuBMAP ASCT+B tables, augmented with RNA-seq coexpression data from ARCHS4

## Eye_CT1_Endothelial Cell
Genes: CLDN5, COL4A1, IGFBP7

## Brain_CT2_Epen 66
Genes: NTS

## Spleen_CT1_B cell
Genes: CD19, KRT20, MS4A1

## Brain_CT2_Oligo 46
Genes: CNDP1, RNASE1

## Eye_CT2_Pericyte
Genes: COL4A1, KCNJ8, MGP, MYL9

## Kidney_CT1_Podocyte
Genes: CLIC5, NPHS1, NPHS2, NTNG1, PODXL, PTPRQ

## Pancreas_CT2_Alpha cell
Genes: ARX, IRX2, UCHL1

## Brain_CT2_Oligo 40
Genes: ERBB4, OPALIN, PLP1

## Brain_CT2_DLNP 96
Genes: HMGA2, RPSAP52

## Brain_CT2_Epen 68
Genes: CAPS, CRIP1

## Brain_CT2_Mmb 331
Genes: PITX2, SEMA3C

## Brain_CT2_Per 22
Genes: SLC19A1

## Brain_CT2_Fbl 30
Genes: SLC5A5

## Brain_CT2_Mgl 6
Genes: ITGAX, SCIN

## Liver_CT1_endothelial cell
Genes: CD34, CD93, PECAM1

## Brain_CT2_Per 23
Genes: ASPN, SLC6A12, SLC6A13

## Brain_CT2_DLNP 93
Genes: NXPH2, ROR1

## Liver_CT1_Kupffer cell
Genes: CD14, CD68, CTSS, FCER1G, TYMP

## Spleen_CT1_Macrophage
Genes: APOE, CD163, CD5L, CD68, NGFR

## Brain_CT2_DLNP 95
Genes: FSHR, MYOCD

## Liver_CT1_cuboidal cell
Genes: GRB7, KRT18, KRT19, KRT7, KRT8, PKP3

## Brain_CT2_VendAC 14
Genes: SEMA3G

## Brain_CT2_COP 41
Genes: MOBP, NTSR2, OPALIN, TCEAL6, TMEM235

## Brain_CT2_Mmb 332
Genes: FRMPD2, MYO1B, ONECUT2, SIM1

## Brain_CT2_Mmb 326
Genes: CRHBP, PITX2, SIM1

## Liver_CT1_neuron cell
Genes: S100B, TRPV1, TUBB3

## Skin_CT1_Mast cell
Genes: ENPP3

## Brain_CT2_Mmb 328
Genes: CFAP299

## Heart_CT1_adipocyte
Genes: FASN, GPAM, LEP

## Heart_CT1_endocardial
Genes: CDH5, PECAM1, VWF

